# mmu-miR-199a-3p

Organism: Mus musculus
Source: Enrichr library miRTarBase 2017
Set type: experimentally supported targets of a microRNA
Resource: http://mirtarbase.mbc.nctu.edu.tw/

Genes (19):
Akt1, Ap1g1, Ccdc157, Cd151, Clic5, Dhfr, Dph6, Gng12, Hectd3, Homer1, Lars2, Lzts3, mt-Co2, Neu3, Qki, Runx1, Slc1a2, Smad1, Tecpr2
